NARF
Homo sapiens, Harmonizome dataset Pathway Commons Protein-Protein Interactions

nuclear prelamin A recognition factor. Several proteins have been found to be prenylated and methylated at their carboxyl-terminal ends. Prenylation was initially believed to be important only for membrane attachment. However, another role for prenylation appears to be its importance in protein-protein interactions. The only nuclear proteins known to be prenylated in mammalian cells are prelamin A- and B-type lamins. Prelamin A is farnesylated and carboxymethylated on the cysteine residue of a carboxyl-terminal CaaX motif. This post-translationally modified cysteine residue is removed from prelamin A when it is endoproteolytically processed into mature lamin A. The protein encoded by this gene binds to the prenylated prelamin A carboxyl-terminal tail domain. It may be a component of a prelamin A endoprotease complex. The encoded protein is located in the nucleus, where it partially colocalizes with the nuclear lamina. It shares limited sequence similarity with iron-only bacterial hydrogenases. Alternatively spliced transcript variants encoding different isoforms have been identified for this gene, including one with a novel exon that is generated by RNA editing. [provided by RefSeq, Jul 2008] (NCBI Entrez Gene Database, 26502)

Link: http://www.ncbi.nlm.nih.gov/gene/26502
Set type: interacting protein
Association: protein-protein associations from low-throughput or high-throughput protein-protein interaction data
Measurement: association by data aggregation

Genes (208):
ACTL6A, ADGRV1, ADNP, AHDC1, AIMP2, APC, APP, ARHGEF17, ARHGEF2, AURKB, AXIN1, BACH1, BANF1, BBS9, BCL7A, CAMSAP2, CAMSAP3, CBX1, CBX3, CBX5, CCDC77, CCNT1, CDC14A, CDC42EP1, CDCA8,
CDK17, CELF1, CELF2, CHAF1A, CHAF1B, CHAMP1, CLASP2, CROCC, CSNK1A1, CSNK1D, CSNK1E, CTNNA1, CTNNB1, DIAPH3, DSN1, DYNLL2, EHMT1, EHMT2, EIF4G2, ELAVL1, ENKD1, ERI2, FAM110B, FLII, FRG1,
FYTTD1, GIPC1, GRIA4, GSK3B, H1-4, HERC1, HIRA, HLTF, HMMR, HNRNPF, HNRNPH1, HNRNPUL1, HSD17B4, HSP90AA1, HSPA1B, HSPB1, INCENP, IPO8, IQCB1, IQGAP3, KLHL40, KPNA2, KPNA3, KPNA4, LAGE3,
LARS1, LEF1, LMNA, LRIF1, LRRFIP2, MAGOH, MAP2, MAP7D3, MATR3, MAU2, MIS12, MMS19, MSH6, MYBBP1A, MYH2, NIPBL, NOL8, NRF1, NSL1, OGT, OTUD4, PCM1, PCMTD2, PDCD7, PHF5A,
PIMREG, PLEC, PMF1, POGZ, PPIH, PPP2CA, PPP2CB, PPP2R5A, PPP2R5E, PRPF3, PRR14, PTBP1, PTBP2, PTBP3, PUF60, PUM1, RALY, RB1CC1, RBBP4, RBBP7, RBM14, RBM4, RBMS1, RLF, RNPC3,
RPL26, RPL26L1, RPL5, RRP36, SACK1D, SACK1H, SACS, SCAI, SCN3A, SEM1, SENP7, SETX, SF3A1, SF3B1, SF3B2, SGO1, SMARCA2, SMARCA4, SNRNP48, SRRM1, STAT5A, STIP1, SUGP2, SUPT16H, SUV39H1,
SUV39H2, SUZ12, TAF15, TARDBP, TCF20, TENT4A, TEX15, TIMM50, TMEM33, TMTC2, TRIM21, TRIM28, TRIM33, UBC, UNC45A, UPF1, VIPAS39, VPS33B, WIZ, XIRP1, XPC, XRCC5, XRCC6, YWHAH, ZFP1,
ZFP82, ZMAT5, ZMYM3, ZNF195, ZNF227, ZNF264, ZNF274, ZNF280D, ZNF302, ZNF324, ZNF324B, ZNF45, ZNF460, ZNF462, ZNF483, ZNF518A, ZNF552, ZNF566, ZNF568, ZNF569, ZNF585A, ZNF585B, ZNF620, ZNF625, ZNF649,
ZNF688, ZNF689, ZNF724, ZNF747, ZNF764, ZNF773, ZNF8, ZNF829
